Asymmetric localization of PCP proteins
Homo sapiens, Harmonizome dataset Reactome Pathways 2024

Link: https://reactome.org/PathwayBrowser/#/R-HSA-4608870
Set type: pathway
Association: protein-pathway associations from curated pathways
Measurement: association by literature curation

Genes (51):
ADRM1 DVL2 FZD1 FZD2 FZD3 FZD4 FZD5 FZD7 FZD8 PARD6A PRICKLE1 PSMA1 PSMA2 PSMA3 PSMA4 PSMA5 PSMA6 PSMA7 PSMB1 PSMB2 PSMB3 PSMB4 PSMB5 PSMB6 PSMB7
PSMC1 PSMC2 PSMC3 PSMC4 PSMC5 PSMC6 PSMD1 PSMD11 PSMD12 PSMD13 PSMD14 PSMD2 PSMD3 PSMD6 PSMD7 PSMD8 RPS27A SCRIB SEM1 SMURF1 SMURF2 UBA52 UBB UBC VANGL2
WNT5A
